# inositol-3,4-bisphosphate 4-phosphatase activity

Organism: Rattus norvegicus
Source: Gene Ontology annotations
Aspect: molecular function
Evidence codes: EXP inferred from experiment; IEA electronic annotation

Catalysis of the reaction: 1D-myo-inositol 3,4-bisphosphate + H2O = 1D-myo-inositol 3-phosphate + phosphate.

Genes annotated directly (2):
- Inpp4b (inositol polyphosphate-4-phosphatase type II B): enables, EXP PMID:9295334; IEA
- Inpp4a (inositol polyphosphate-4-phosphatase type I A): enables, EXP PMID:7608176; IEA

Identifier: GO:0052828
Parent terms: is a inositol bisphosphate phosphatase activity
